Organism: Homo sapiens
Source: Harmonizome dataset HMDB Metabolites of Enzymes
Set type: metabolite
Association: protein-metabolite associations by manual literature curation
Measurement: association by literature curation

Genes (9):
- SLC10A2 (solute carrier family 10 member 2)
- SLC10A1 (solute carrier family 10 member 1)
- ABCC3 (ATP binding cassette subfamily C member 3)
- SLCO1A2 (solute carrier organic anion transporter family member 1A2)
- FABP6 (fatty acid binding protein 6)
- ABCB11 (ATP binding cassette subfamily B member 11)
- SLCO4A1 (solute carrier organic anion transporter family member 4A1)
- SLCO1B1 (solute carrier organic anion transporter family member 1B1)
- SLCO1B3 (solute carrier organic anion transporter family member 1B3)

Gene set: 3a,7a,12b-Trihydroxy-5b-cholanoic acid
Link: http://www.hmdb.ca/metabolites/HMDB00312
